Nuclear receptor subfamily 0 group B (NR0B)
Homo sapiens, HGNC gene groups

Identifier: HGNC group 2068
Parent terms: subgroup of Nuclear hormone receptors (NR)

Members (2):
- NR0B1 (nuclear receptor subfamily 0 group B member 1)
- NR0B2 (nuclear receptor subfamily 0 group B member 2)
